Organism: Mus musculus
Source: Enrichr library MGI Mammalian Phenotype Level 3
Set type: genes associated with a phenotype

Genes (20):
Ap3b1, Bswt, DJ, Dock7, En1, Hps5, Lyst, Myo5a, Q, RGSC1520, RGSC269, RGSC394, RGSC398, RGSC510, RGSC662, RGSC713, RGSC755, RGSC767, RGSC990, Whto

Set: MP0000569 abnormal digit pigmentation
